# Fibroblasts, Heart

Organism: Mus musculus
Source: singleCellBase
Tissue: Heart

Markers, PMID 29346760 (3):
- Col1a1 (collagen, type I, alpha 1)
- Pdgfra (platelet derived growth factor receptor, alpha polypeptide)
- Tcf21 (transcription factor 21)

Markers, PMID 29449267 (1):
- Col1a1 (collagen, type I, alpha 1)

Markers, PMID 30104715 (2):
- Col1a1 (collagen, type I, alpha 1)
- Pdgfra (platelet derived growth factor receptor, alpha polypeptide)

Markers, PMID 30127033 (2):
Ddr2, Thy1

Markers, PMID 30283141 (5):
Tcf21 Col1a1 Ddr2 Col3a1 Col1a2

Markers, PMID 30283141 (2):
Dcn, Gsn

Markers, PMID 30912746 (2):
Pdgfra Col1a1

Markers, PMID 30943771 (3):
- Col1a1 (collagen, type I, alpha 1)
- Ddr2 (discoidin domain receptor family, member 2)
- Serpinh1 (serine (or cysteine) peptidase inhibitor, clade H, member 1)

Markers, PMID 31146585 (5):
Clec3b, Dcn, Gsn, Lum, Serpinf1

Markers, PMID 31216470 (1):
- Col1a1 (collagen, type I, alpha 1)

Markers, PMID 31231540 (1):
Col1a1

Markers, PMID 31271750 (2):
Ccn2, Lox

Markers, PMID 31723062 (1):
NA

Markers, PMID 31723062 (1):
NA

Markers, PMID 31723062 (1):
- NA

Markers, PMID 31723062 (1):
- NA

Markers, PMID 31723062 (1):
- NA

Markers, PMID 31723062 (1):
NA

Markers, PMID 32013057 (38):
- Tenm3 (teneurin transmembrane protein 3)
- Ebf2 (early B cell factor 2)
- Fbn1 (fibrillin 1)
- Plxdc2 (plexin domain containing 2)
- Pdgfra (platelet derived growth factor receptor, alpha polypeptide)
- Col3a1 (collagen, type III, alpha 1)
- Meg3 (maternally expressed 3)
- Gpm6b (glycoprotein m6b)
- Abca8b (ATP-binding cassette, sub-family A member 8b)
- Vcan (versican)
- Adamts5 (ADAM metallopeptidase with thrombospondin type 1 motif 5)
- Scara5 (scavenger receptor class A, member 5)
- Celf2 (CUGBP, Elav-like family member 2)
- Ddr2 (discoidin domain receptor family, member 2)
- Gfpt2 (glutamine fructose-6-phosphate transaminase 2)
- Dclk1 (doublecortin-like kinase 1)
- Bmper (BMP-binding endothelial regulator)
- Col5a2 (collagen, type V, alpha 2)
- Bicc1 (BicC family RNA binding protein 1)
- Gnao1 (guanine nucleotide binding protein, alpha O)
- Dcn (decorin)
- Egfr (epidermal growth factor receptor)
- Foxp2 (forkhead box P2)
- Pde6b (phosphodiesterase 6B, cGMP, rod receptor, beta polypeptide)
- Lvrn (laeverin)
- Bnc2 (basonuclin zinc finger protein 2)
- Lamc1 (laminin, gamma 1)
- Fkbp5 (FK506 binding protein 5)
- Enpp2 (ectonucleotide pyrophosphatase/phosphodiesterase 2)
- Col15a1 (collagen, type XV, alpha 1)
- Eya2 (EYA transcriptional coactivator and phosphatase 2)
- Lama2 (laminin, alpha 2)
- Pcsk6 (proprotein convertase subtilisin/kexin type 6)
- Zeb1 (zinc finger E-box binding homeobox 1)
- Htra3 (HtrA serine peptidase 3)
- Axl (AXL receptor tyrosine kinase)
- Fstl1 (follistatin-like 1)
- Sdc2 (syndecan 2)

Markers, PMID 32013057 (38):
- Col4a6 (collagen, type IV, alpha 6)
- Egfr (epidermal growth factor receptor)
- Scara5 (scavenger receptor class A, member 5)
- Papss2 (3'-phosphoadenosine 5'-phosphosulfate synthase 2)
- Fbln1 (fibulin 1)
- Foxp2 (forkhead box P2)
- Bnc2 (basonuclin zinc finger protein 2)
- Fkbp5 (FK506 binding protein 5)
- Pdlim3 (PDZ and LIM domain 3)
- Angpt1 (angiopoietin 1)
- Itgbl1 (integrin, beta-like 1)
- Col3a1 (collagen, type III, alpha 1)
- Slit2 (slit guidance ligand 2)
- Rora (RAR-related orphan receptor alpha)
- Dcn (decorin)
- Vit (vitrin)
- Eya2 (EYA transcriptional coactivator and phosphatase 2)
- Cntfr (ciliary neurotrophic factor receptor)
- Aff2 (AF4/FMR2 family, member 2)
- Bmper (BMP-binding endothelial regulator)
- Cfh (complement component factor h)
- Gsn (gelsolin)
- Celf2 (CUGBP, Elav-like family member 2)
- Svep1 (sushi, von Willebrand factor type A, EGF and pentraxin domain containing 1)
- Eln (elastin)
- Mmp16 (matrix metallopeptidase 16)
- Thsd7a (thrombospondin, type I, domain containing 7A)
- Vcan (versican)
- Htra3 (HtrA serine peptidase 3)
- Nox4 (NADPH oxidase 4)
- Gnao1 (guanine nucleotide binding protein, alpha O)
- Igf1 (insulin-like growth factor 1)
- Meg3 (maternally expressed 3)
- Ebf2 (early B cell factor 2)
- Col5a2 (collagen, type V, alpha 2)
- Bicc1 (BicC family RNA binding protein 1)
- Tbx20 (T-box 20)
- Gpm6b (glycoprotein m6b)

Markers, PMID 32013057 (36):
- Adam33 (a disintegrin and metallopeptidase domain 33)
- Ano1 (anoctamin 1, calcium activated chloride channel)
- Arhgap18 (Rho GTPase activating protein 18)
- Bicd1 (BICD cargo adaptor 1)
- Bnc2 (basonuclin zinc finger protein 2)
- C3 (complement component 3)
- Cdh11 (cadherin 11)
- Cdon (cell adhesion associated, oncogene regulated)
- Col3a1 (collagen, type III, alpha 1)
- Crim1 (cysteine rich transmembrane BMP regulator 1)
- Dnajc6 (DnaJ heat shock protein family (Hsp40) member C6)
- Efemp1 (epidermal growth factor-containing fibulin-like extracellular matrix protein 1)
- Gpm6a (glycoprotein m6a)
- Gpr39 (G protein-coupled receptor 39)
- Gria3 (glutamate receptor, ionotropic, AMPA3 (alpha 3))
- Grip1 (glutamate receptor interacting protein 1)
- Il18r1 (interleukin 18 receptor 1)
- Kank1 (KN motif and ankyrin repeat domains 1)
- Kcnq5 (potassium voltage-gated channel, subfamily Q, member 5)
- Myo5b (myosin VB)
- Npas3 (neuronal PAS domain protein 3)
- Pawr (pro-apoptotic WT1 regulator)
- Pde10a (phosphodiesterase 10A)
- Pkhd1l1 (polycystic kidney and hepatic disease 1-like 1)
- Plxna4 (plexin A4)
- Ptpn13 (protein tyrosine phosphatase, non-receptor type 13)
- Rbfox1 (RNA binding protein, fox-1 homolog (C. elegans) 1)
- Sema3c (sema domain, immunoglobulin domain (Ig), short basic domain, secreted, (semaphorin) 3C)
- Shroom3 (shroom family member 3)
- Slc2a13 (solute carrier family 2 (facilitated glucose transporter), member 13)
- Sulf1 (sulfatase 1)
- Tbce (tubulin-specific chaperone E)
- Thsd4 (thrombospondin, type I, domain containing 4)
- wd (waddler)
- Wt1 (WT1 transcription factor)
- Wwc1 (WW, C2 and coiled-coil domain containing 1)

Markers, PMID 32130914 (3):
- Col1a1 (collagen, type I, alpha 1)
- Dcn (decorin)
- Gsn (gelsolin)

Markers, PMID 32130914 (2):
- Wif1 (Wnt inhibitory factor 1)
- Dkk3 (dickkopf WNT signaling pathway inhibitor 3)

Markers, PMID 32130914 (2):
Timp1, Mt2

Markers, PMID 32621799 (4):
- Col8a1 (collagen, type VIII, alpha 1)
- Cthrc1 (collagen triple helix repeat containing 1)
- Fbln2 (fibulin 2)
- Mfap5 (microfibrillar associated protein 5)

Markers, PMID 32698686 (5):
- Gdf10 (growth differentiation factor 10)
- Hsd11b1 (hydroxysteroid 11-beta dehydrogenase 1)
- Cygb (cytoglobin)
- Dpep1 (dipeptidase 1)
- Smoc2 (SPARC related modular calcium binding 2)

Markers, PMID 32698686 (5):
- Comp (cartilage oligomeric matrix protein)
- Thbs1 (thrombospondin 1)
- Prg4 (proteoglycan 4 (megakaryocyte stimulating factor, articular superficial zone protein))
- Ecrg4 (ECRG4 augurin precursor)
- Wif1 (Wnt inhibitory factor 1)

Markers, PMID 32698686 (4):
C3, Clec3b, Ly6a, Mfap5

Markers, PMID 32962412 (6):
Col3a1, Tnc, Vim, Col1a1, Atl1, Fn1

Subtypes: Cardiac fibroblasts; Ccardiac fibroblastss; Endothelial-derived fibroblasts; Epicardial-derived fibroblasts; Neural crest-derived fibroblasts; Fibroblasts 1; Fibroblasts 2; Fibroblasts 3; Ly6a fibroblasts
Papers: Single-Cell Transcriptional Profiling Reveals Cellular Diversity and Intercommunication in the Mouse Heart | Single-Cell Transcriptome Analyses Reveal Endothelial cells Heterogeneity in Tumors and Changes following Antiangiogenic Treatment | In situ transcriptome characteristics are lost following culture adaptation of adult cardiac stem cells | Identification of a multipotent Twist2-expressing cell population in the adult heart | Single-cell transcriptomics of 20 Mouse organs creates a Tabula Muris
